Set: regulation of dendrite morphogenesis
Species: Homo sapiens
Database: Harmonizome dataset GO Biological Process Annotations 2015
Description: Any process that modulates the frequency, rate or extent of dendrite morphogenesis. (Gene Ontology, GO_0048814)
Link: http://amigo.geneontology.org/amigo/term/GO:0048814
Set type: biological process

Genes (58):
- CDKL3 (cyclin dependent kinase like 3)
- ITPKA (inositol-trisphosphate 3-kinase A)
- GRIN1 (glutamate ionotropic receptor NMDA type subunit 1)
- CHRNA3 (cholinergic receptor nicotinic alpha 3 subunit)
- RAPGEF2 (Rap guanine nucleotide exchange factor 2)
- EPHA4 (EPH receptor A4)
- NR2E1 (nuclear receptor subfamily 2 group E member 1)
- CHRNB2 (cholinergic receptor nicotinic beta 2 subunit)
- NEDD4 (NEDD4 E3 ubiquitin protein ligase)
- LZTS1 (leucine zipper tumor suppressor 1)
- CUX1 (cut like homeobox 1)
- YWHAH (tyrosine 3-monooxygenase/tryptophan 5-monooxygenase activation protein eta)
- SS18L1 (SS18L1 subunit of BAF chromatin remodeling complex)
- CUX2 (cut like homeobox 2)
- ANAPC2 (anaphase promoting complex subunit 2)
- CAPRIN1 (cell cycle associated protein 1)
- SRCIN1 (SRC kinase signaling inhibitor 1)
- SIPA1L1 (signal induced proliferation associated 1 like 1)
- IL1RAPL1 (interleukin 1 receptor accessory protein like 1)
- NLGN3 (neuroligin 3)
- CAMK2B (calcium/calmodulin dependent protein kinase II beta)
- LRP8 (LDL receptor related protein 8)
- TLX2 (T cell leukemia homeobox 2)
- ACTR3 (actin related protein 3)
- EFNA1 (ephrin A1)
- TNIK (TRAF2 and NCK interacting kinase)
- GSK3B (glycogen synthase kinase 3 beta)
- GPRASP3 (G protein-coupled receptor associated sorting protein family member 3)
- SDC2 (syndecan 2)
- CDK5R1 (cyclin dependent kinase 5 regulatory subunit 1)
- CDKL5 (cyclin dependent kinase like 5)
- CUL7 (cullin 7)
- LRRK2 (leucine rich repeat kinase 2)
- PTEN (phosphatase and tensin homolog)
- SHANK3 (SH3 and multiple ankyrin repeat domains 3)
- CIT (citron rho-interacting serine/threonine kinase)
- CFL1 (cofilin 1)
- PDLIM5 (PDZ and LIM domain 5)
- NGEF (neuronal guanine nucleotide exchange factor)
- SEMA4D (semaphorin 4D)
- RELN (reelin)
- ILK (integrin linked kinase)
- NUMBL (NUMB like endocytic adaptor protein)
- PQBP1 (polyglutamine binding protein 1)
- KNDC1 (kinase non-catalytic C-lobe domain containing 1)
- SMAD1 (SMAD family member 1)
- PAK3 (p21 (RAC1) activated kinase 3)
- OBSL1 (obscurin like cytoskeletal adaptor 1)
- CFL2 (cofilin 2)
- GORASP1 (golgi reassembly stacking protein 1)
- RAP2A (RAP2A, member of RAS oncogene family)
- SARM1 (sterile alpha and TIR motif containing 1)
- FBXW8 (F-box and WD repeat domain containing 8)
- CAPRIN2 (caprin family member 2)
- PTPRD (protein tyrosine phosphatase receptor type D)
- NEUROG3 (neurogenin 3)
- CDK5 (cyclin dependent kinase 5)
- NSMF (NMDA receptor synaptonuclear signaling and neuronal migration factor)
